# Deafness MP:0001967

Organism: Mus musculus
Source: Enrichr library MGI Mammalian Phenotype Level 4 2024
Set type: genes associated with a phenotype
Resource: http://www.informatics.jax.org/

Genes (108):
Alg10, Clrn1, Lhfpl5, Fign, Axin1, Mecom, Csf1r, Cdc14a, Ednrb, Ush1c, Ctsd, Myo7a, Otof, Fbxo2, Mcoln3, Cldn11, Clic5, Tmprss3, Pou1f1, Ptprq, Sall1, Thrb, Srrm4, Arsa, Ror1,
Ctnnb1, Scarb2, Gjb6, Atoh1, Ildr1, Tmem63b, Kit, Myo15a, Fgf20, Barhl1, Baiap2l2, Aqp4, Ocm, Slc12a6, Psap, Tnfrsf11b, Ush1g, S1pr2, Cldn14, Foxi1, Lmx1a, Tshr, Otos, Wfs1, Tmc1,
Acan, Fbxo11, Celsr1, Slc12a2, Slc26a5, Grxcr1, Rdx, Opa1, Slc4a2, Atp2b2, Slc26a4, Emx2, Actg1, Usp53, Sox2, Whrn, Hars1, Pcdh15, Fgfr3, Ndp, Pou4f3, Kcne1, Slc12a7, Myo6, Ripor2,
Sod1, Rest, Apoe, Tbx1, Espn, Map3k1, Msrb3, Gfi1, Adgrv1, Elmod1, Sptbn4, Cib2, Tgif1, Gusb, Pmp22, Gpsm2, Marveld2, Bdnf, Cacna1d, Pax8, Slitrk6, Mir96, Cldn9, Slc25a13, Casp3,
Slc17a8, Kcnq1, Otog, Pou3f4, Ikzf2, Idua, Cdh23, Eya1
